Organism: Homo sapiens
Source: Gene Ontology annotations
Aspect: molecular function
Evidence codes: IDA direct assay; IEA electronic annotation; IMP mutant phenotype; NAS non-traceable author statement

Genes annotated directly (11):
- GABRA2 (gamma-aminobutyric acid type A receptor subunit alpha2): enables, IDA PMID:22711532; IMP PMID:22711532; NAS PMID:22711532
- GABRA5 (gamma-aminobutyric acid type A receptor subunit alpha5): enables, IDA PMID:17681556; IMP PMID:17681556; NAS PMID:17681556
- GABRB1 (gamma-aminobutyric acid type A receptor subunit beta1): enables, IDA PMID:26950270; IMP PMID:26950270; NAS PMID:26950270
- GLRA1 (glycine receptor alpha 1): enables, IDA PMID:8137830; IMP PMID:8137830; NAS PMID:8137830
- GRIA1 (glutamate ionotropic receptor AMPA type subunit 1): enables, IDA PMID:8824304; IMP PMID:8824304; NAS PMID:8824304
- GRIA3 (glutamate ionotropic receptor AMPA type subunit 3): enables, IDA PMID:12670305; IMP PMID:12670305; NAS PMID:12670305
- GRIA4 (glutamate ionotropic receptor AMPA type subunit 4): enables, IDA PMID:12670305; IMP PMID:12670305; NAS PMID:12670305
- GRIK4 (glutamate ionotropic receptor kainate type subunit 4): enables, IDA PMID:20026616; IMP PMID:20026616; NAS PMID:20026616; IEA
- GRIK5 (glutamate ionotropic receptor kainate type subunit 5): enables, IDA PMID:18562611; IMP PMID:18562611; NAS PMID:18562611; IDA PMID:20026616; 3 more
- GRIN2B (glutamate ionotropic receptor NMDA type subunit 2B): enables, IDA PMID:19666514; IMP PMID:19666514; NAS PMID:19666514
- GRIN3B (glutamate ionotropic receptor NMDA type subunit 3B): enables, IDA PMID:22564863; IMP PMID:22564863; NAS PMID:22564863

Genes annotated directly: enables, IEA (5):
GABRR1, GRIK2, GRIK3, GRIN2D, HTR3A

Complexes and other annotated entities (3):
- GLUK1-GLUK2 glutamate ionotropic kainate-type receptor complex: enables, NAS PMID:34706237
- GluK2 glutamate ionotropic kainate-type receptor complex: enables, IMP PMID:34739836
- GluK1 glutamate ionotropic kainate-type receptor complex: enables, NAS PMID:21893069

GO term: ligand-gated monoatomic ion channel activity involved in regulation of presynaptic membrane potential
Any ligand-gated ion channel activity, occurring in the presynaptic membrane, that is involved in regulation of presynaptic membrane potential.
Identifier: GO:0099507
Synonyms: ligand gated ion channel activity involved in regulation of presynaptic membrane potential; ligand-dependent ion channel activity involved in regulation of pre-synaptic membrane potential; ligand-dependent ion channel activity involved in regulation of presynaptic membrane potential; ligand-gated ion channel activity involved in regulation of pre-synaptic membrane potential
Parent terms: is a ligand-gated monoatomic ion channel activity
